# porin activity

Organism: Rattus norvegicus
Source: Gene Ontology annotations
Aspect: molecular function
Evidence codes: ISO sequence orthology

Enables the transfer of substances, sized less than 1000 Da, from one side of a membrane to the other. The transmembrane portions of porins consist exclusively of beta-strands which form a beta-barrel. They are found in the outer membranes of Gram-negative bacteria, mitochondria, plastids and possibly acid-fast Gram-positive bacteria.

Genes annotated directly (1):
- Bak1 (BCL2-antagonist/killer 1): enables, ISO

Identifier: GO:0015288
Synonyms: porin
Parent terms: is a wide pore channel activity
